# N,N-di-n-Propyldopamine

Organism: Homo sapiens
Source: Probes & Drugs

Targets (18):
- HSD17B10 (hydroxysteroid 17-beta dehydrogenase 10): biochemical pActivity 4.5
- ADRA1A (adrenoceptor alpha 1A): biochemical pActivity 5.7
- DRD1 (dopamine receptor D1): biochemical pActivity 7.1
- DRD5 (dopamine receptor D5): biochemical pActivity 7.1
- ADRA1B (adrenoceptor alpha 1B): biochemical pActivity 5.7
- ADRA1D (adrenoceptor alpha 1D): biochemical pActivity 5.7
- CHRM1 (cholinergic receptor muscarinic 1): biochemical pActivity 6.3
- NFKB1 (nuclear factor kappa B subunit 1): biochemical pActivity 5.1
- KDM4E (lysine demethylase 4E): biochemical pActivity 4.7
- TSHR (thyroid stimulating hormone receptor): biochemical pActivity 4.4
- IMPA1 (inositol monophosphatase 1): biochemical pActivity 7.5
- HIF1A (hypoxia inducible factor 1 subunit alpha): biochemical pActivity 4.9
- CYP3A4 (cytochrome P450 family 3 subfamily A member 4): biochemical pActivity 4.4
- CYP2D6 (cytochrome P450 family 2 subfamily D member 6 (gene/pseudogene)): biochemical pActivity 4.5
- PMP22 (peripheral myelin protein 22): biochemical pActivity 4.12
- DRD3 (dopamine receptor D3): biochemical pActivity 7.1
- DRD4 (dopamine receptor D4): biochemical pActivity 7.1
- DRD2 (dopamine receptor D2): biochemical pActivity 7.1
